Organism: Candida albicans SC5314
Source: Candida Genome Database phenotype annotations

Genes whose perturbation gives this phenotype (1):
- THR1 (homoserine kinase): null, homozygous diploid, classical genetics PMID:20305002

Phenotype: resistance to chemicals: decreased (homoserine)
Parent terms: is a resistance to chemicals: decreased
